# Familial schizencephaly

Organism: Homo sapiens
Source: Orphanet rare diseases and associated genes

Associated genes (1):
- COL4A1 (collagen type IV alpha 1 chain): disease-causing germline mutation(s), PMID:23225343 PMID:25500781 PMID:26576802

Identifier: ORPHA:481986
Parent terms: is a Schizencephaly; is a COL4A1 or COL4A2-related cerebral small vessel disease with hemorrhagic tendency
